CEACAM5
Homo sapiens, miEAA, miRTarBase mature

microRNAs (16):
hsa-miR-1976 hsa-miR-3199 hsa-miR-335-5p hsa-miR-365a-5p hsa-miR-365b-5p hsa-miR-4279 hsa-miR-4722-3p hsa-miR-4740-3p hsa-miR-4783-5p hsa-miR-552-3p hsa-miR-582-3p hsa-miR-6727-3p hsa-miR-6747-3p hsa-miR-6778-3p hsa-miR-764 hsa-miR-8052
